Organism: Homo sapiens
Source: miEAA, miRPathDB Reactome mature

microRNAs (14):
hsa-miR-100-5p, hsa-miR-145-5p, hsa-miR-193b-3p, hsa-miR-21-5p, hsa-miR-26a-5p, hsa-miR-330-3p, hsa-miR-3652, hsa-miR-4430, hsa-miR-4649-5p, hsa-miR-590-5p, hsa-miR-6729-5p, hsa-miR-6829-5p, hsa-miR-7849-3p, hsa-miR-99a-5p

microRNA set: CDC6 association with the ORC:origin complex
